Organism: Nakaseomyces glabratus CBS 138
Source: Gene Ontology annotations
Aspect: biological process
Evidence codes: IEA electronic annotation

Genes annotated directly (1):
- CAGL0K06699g: acts upstream of or within, IEA

Further genes annotated to more specific terms (10):
- CAGL0D03564g
- GLC7 (type 1 serine/threonine-protein phosphatase catalytic subunit GLC7)
- CAGL0I07029g
- CAGL0H07535g
- CAGL0E05720g
- CAGL0E04752g
- CAGL0F01397g
- CAGL0J01089g
- CAGL0G03399g
- CAGL0J11638g

GO term: regulation of mitotic metaphase/anaphase transition
Any process that modulates the frequency, rate or extent of the cell cycle process in which a cell progresses from metaphase to anaphase during mitosis, triggered by the activation of the anaphase promoting complex by Cdc20/Sleepy homolog which results in the degradation of Securin.
Identifier: GO:0030071
Parent terms: is a regulation of mitotic cell cycle phase transition; is a regulation of metaphase/anaphase transition of cell cycle
Regulates: regulates metaphase/anaphase transition of mitotic cell cycle
Child terms with annotated genes: negative regulation of mitotic metaphase/anaphase transition (3); positive regulation of mitotic metaphase/anaphase transition (8); regulation of mitotic cell cycle spindle assembly checkpoint (4)
